Organism: Homo sapiens
Source: Enrichr library Orphanet Augmented 2021
Set type: genes associated with a disease
Resource: http://www.orphadata.org/

Genes (102):
RASSF8, MYH10, ANKRD17, TCAF1, PCYOX1, DYNC1LI2, AADAT, WWC2, TTC23, UNC13B, DLG5, MAP4K3, DYNC1H1, MPDZ, BPNT2, KCTD3, GPR107, TP53BP1, MCFD2, FKTN, PTPRG, EIF2AK4, QSER1, LAMC1, ALS2,
NUCKS1, ECPAS, LRPPRC, CTNND1, CKAP5, LGR4, LRP6, RASAL2, FXR1, ATRN, ACACA, ZMYM4, DAG1, RBFOX2, CLTC, OCRL, RPRD1A, GTF2I, PRKCI, LRP11, PTPN11, IPO7, AFF4, UBFD1, ATP2A2,
CANX, HDLBP, HECTD1, USP46, PIK3C2A, DIXDC1, CLDN12, HACD3, RAI14, TJP1, DST, FAT1, LAMB1, SCARB2, USO1, ANKRD50, DOCK7, MAGI1, SLC30A9, TEAD1, TMEM237, NCKAP1, PANK3, ENAH, ITGAV,
PALS1, NDUFS1, PTPN21, ERLIN2, ARHGAP35, CAND1, YES1, MIB1, EMC1, TANC1, PGM3, RAB23, NUDT12, NFE2L1, ZNF112, DCBLD2, CAPRIN1, ADGRA3, GPRASP2, DPY19L4, SOCS6, ZFYVE9, ZNF664, COPG2, IPO5,
TMEM245, ITSN1

Set: Juvenile primary lateral sclerosis ORPHA:247604
